Organism: Rattus norvegicus
Source: Alliance of Genome Resources disease annotations
Evidence codes: IEA electronic annotation

Associated genes (6):
- Crp (C-reactive protein): marker via orthology, IEA based on CRP (Hsa)
- Pecam1 (platelet and endothelial cell adhesion molecule 1): marker via orthology, IEA based on PECAM1 (Hsa)
- Mmp3 (matrix metallopeptidase 3): marker via orthology, IEA based on MMP3 (Hsa)
- Hfe (homeostatic iron regulator): implicated via orthology, IEA based on HFE (Hsa)
- Crh (corticotropin releasing hormone): implicated via orthology, IEA based on CRH (Hsa)
- Mbl2 (mannose binding lectin 2): implicated via orthology, IEA based on MBL2 (Hsa)

Disease: polymyalgia rheumatica
A collagen disease that is characterized by pain, stiffness, and tenderness of the proximal muscle groups including the shoulder, pelvic girdle and the neck.
Identifier: DOID:853
Synonyms: Forestier Certonciny Syndrome; Peri-Extra-Articular Rheumatism; Rhizomelic Pseudopolyarthritides; Rhizomelic Pseudopolyarthritis
Parent terms: is a rheumatic disease; is a myopathy; is a primary immunodeficiency disease; is a collagen disease
